Organism: Canis lupus familiaris
Source: Gene Ontology annotations
Aspect: biological process
Evidence codes: IEA electronic annotation

Genes annotated directly (1):
- KCNK9 (potassium two pore domain channel subfamily K member 9): involved in, IEA

GO term: negative regulation of aldosterone secretion
Any process that stops, prevents or reduces the frequency, rate or extent of aldosterone secretion.
Identifier: GO:2000859
Parent terms: is a negative regulation of mineralocorticoid secretion; is a regulation of aldosterone secretion
Regulates: negatively regulates aldosterone secretion
